Gene list: LRRCC1
Species: Homo sapiens
Database: Enrichr library BioPlex 2017
Set type: proteins that physically interact with the named protein or belong to its complex
Resource: http://bioplex.hms.harvard.edu/

Genes (17):
ATP1A4, CEP131, ATP2A3, PCM1, ATP2A1, MYH7B, ACTN3, FBXO28, POTEE, STRIP1, MIB1, MED4, SKA3, PIBF1, TUBA3C, STRN, KIF7
